# extrinsic component of endoplasmic reticulum membrane

Organism: Homo sapiens
Source: Gene Ontology annotations
Aspect: cellular component
Evidence codes: IDA direct assay

The component of the endoplasmic reticulum membrane consisting of gene products and protein complexes that are loosely bound to one of its surfaces, but not integrated into the hydrophobic region.

Genes annotated directly (1):
- EMC2 (ER membrane protein complex subunit 2): located in, IDA PMID:32439656

Identifier: GO:0042406
Synonyms: extrinsic to ER membrane
Parent terms: is a extrinsic component of organelle membrane; part of endoplasmic reticulum membrane
